Set: cerebellar dysplasia
Species: Homo sapiens
Database: Harmonizome dataset HPO Gene-Disease Associations
Description: The presence of developmental dysplasia of the cerebellum. (Human Phenotype Ontology, HP_0007033)
Link: http://compbio.charite.de/hpoweb/showterm?id=HP:0007033
Set type: phenotype
Association: gene-phenotype associations by mapping disease genes to disease phenotypes
Measurement: association by data aggregation

Genes (8):
B3GALNT2, FKRP, GPSM2, LAMA1, POMGNT1, POMT1, POMT2, RXYLT1
